Gene list: hsa-let-7a-3p
Species: Homo sapiens
Database: Harmonizome dataset MiRTarBase microRNA Targets
Link: http://mirtarbase.mbc.nctu.edu.tw/php/detail.php?mirtid=MIRT038998
Set type: microRNA
Association: target gene-microRNA associations from low-throughput or high-throughput microRNA targeting studies
Measurement: association by data aggregation

Genes (7):
TRIM33, CS, SETD4, ARMC8, BTF3, MIPOL1, SENP7
